Set: membrane raft organization
Species: Homo sapiens
Database: Harmonizome dataset GO Biological Process Annotations 2025
Description: A process that is carried out at the cellular level which results in the assembly, arrangement of constituent parts, or disassembly of membrane rafts, small (10-200 nm), heterogeneous, highly dynamic, sterol- and sphingolipid-enriched membrane domains that compartmentalize cellular processes. (Gene Ontology, GO_0031579)
Link: http://amigo.geneontology.org/amigo/term/GO:0031579
Set type: biological process
Association: gene-biological process associations from curated gene annotations
Measurement: association by literature curation

Genes (17):
- MYADM (myeloid associated differentiation marker)
- NPC1 (NPC intracellular cholesterol transporter 1)
- NAXE (NAD(P)HX epimerase)
- SPNS1 (SPNS lysolipid transporter 1, lysophospholipid)
- COLEC12 (collectin subfamily member 12)
- EMP2 (epithelial membrane protein 2)
- CLN3 (CLN3 lysosomal/endosomal transmembrane protein, battenin)
- LRCH4 (leucine rich repeats and calponin homology domain containing 4)
- FA2H (fatty acid 2-hydroxylase)
- RFTN1 (raftlin, lipid raft linker 1)
- CAV3 (caveolin 3)
- YJEFN3 (YjeF N-terminal domain containing 3)
- FLOT1 (flotillin 1)
- ABCA7 (ATP binding cassette subfamily A member 7)
- PPT1 (palmitoyl-protein thioesterase 1)
- ANXA2 (annexin A2)
- S100A10 (S100 calcium binding protein A10)
